Organism: Homo sapiens
Source: Probes & Drugs

Targets (7):
- CHRNA2 (cholinergic receptor nicotinic alpha 2 subunit): agonist
- CHRNA3 (cholinergic receptor nicotinic alpha 3 subunit): cellular pActivity 9.67
- CHRNA4 (cholinergic receptor nicotinic alpha 4 subunit): agonist
- CHRNA7 (cholinergic receptor nicotinic alpha 7 subunit): biochemical pActivity 7.29
- CHRNB2 (cholinergic receptor nicotinic beta 2 subunit): biochemical pActivity 10.59; cellular pActivity 10.52
- CHRNB4 (cholinergic receptor nicotinic beta 4 subunit): cellular pActivity 9.67
- NACHRALPHA5: biochemical pActivity 5.87

Compound: EPIBATIDINE
